Compound: PD091315
Species: Homo sapiens
Database: Probes & Drugs

Targets (4):
- OPRM1 (opioid receptor mu 1): cellular pActivity 5.07
- OPRK1 (opioid receptor kappa 1): cellular pActivity 6.11
- OPRL1 (opioid related nociceptin receptor 1): cellular pActivity 7.24
- OPRD1 (opioid receptor delta 1): cellular pActivity 4.23
